PMC10328386-DataSheet 1.pdf-1-MAP3K1 MAP3K1
Homo sapiens, Enrichr library Rummagene kinases

Study: PMC10328386
Set type: gene sets mined from supplementary tables of open-access papers
Resource: https://rummagene.com/

Genes (39):
- ZBTB16 (zinc finger and BTB domain containing 16)
- TSC2 (TSC complex subunit 2)
- TENT4B (terminal nucleotidyltransferase 4B)
- PMAIP1 (phorbol-12-myristate-13-acetate-induced protein 1)
- NCOR2 (nuclear receptor corepressor 2)
- RPS6KB2 (ribosomal protein S6 kinase B2)
- ZNF521 (zinc finger protein 521)
- TBX3 (T-box transcription factor 3)
- TLR4 (toll like receptor 4)
- STAG2 (STAG2 cohesin complex component)
- TACC3 (transforming acidic coiled-coil containing protein 3)
- RAD52 (RAD52 DNA repair protein)
- SMARCA4 (SWI/SNF related BAF chromatin remodeling complex subunit ATPase 4)
- SDHAF2 (succinate dehydrogenase complex assembly factor 2)
- TCP11L2 (t-complex 11 like 2)
- TNFAIP3 (TNF alpha induced protein 3)
- MPL (MPL proto-oncogene, thrombopoietin receptor)
- PTPRB (protein tyrosine phosphatase receptor type B)
- RXRA (retinoid X receptor alpha)
- RHEB (Ras homolog, mTORC1 binding)
- SH2D1A (SH2 domain containing 1A)
- NKX3-1 (NK3 homeobox 1)
- SMC3 (structural maintenance of chromosomes 3)
- MEN1 (menin 1)
- POLE (DNA polymerase epsilon, catalytic subunit)
- PRX (periaxin)
- PBRM1 (polybromo 1)
- XIRP2 (xin actin binding repeat containing 2)
- MYOCD (myocardin)
- MCL1 (MCL1 apoptosis regulator, BCL2 family member)
- NTN4 (netrin 4)
- PPM1D (protein phosphatase, Mg2+/Mn2+ dependent 1D)
- ZRSR2P1 (ZRSR2 pseudogene 1)
- SETDB1 (SET domain bifurcated histone lysine methyltransferase 1)
- RAD51 (RAD51 recombinase)
- TTLL9 (tubulin tyrosine ligase like 9)
- ZRSR2 (zinc finger CCCH-type, RNA binding motif and serine/arginine rich 2)
- PIK3C2G (phosphatidylinositol-4-phosphate 3-kinase catalytic subunit type 2 gamma)
- MUC17 (mucin 17, cell surface associated)
